Phenotype: protein/peptide modification: decreased (caffeine)
Species: Saccharomyces cerevisiae S288C
Database: Saccharomyces Genome Database phenotype annotations
Parent terms: is a protein/peptide modification: decreased

Genes whose perturbation gives this phenotype (3):
- CDC34 (SCF E2 ubiquitin-protein ligase catalytic subunit CDC34): conditional, classical genetics, permissive temperature (30°C), induced phosphorylation slightly reduced relative to wild-type cells PMID:17028344
- CDC53 (cullin CDC53): conditional, classical genetics, permissive temperature (30°C), almost no induction of phosphorylation PMID:17028344
- MKK1 (mitogen-activated protein kinase kinase MKK1): null, classical genetics, decrease in the caffeine-induced phosphorylation of Slt2p (Mpk1p) at T190/Y192 PMID:10625705
